# AKT1

Organism: Homo sapiens
Source: Harmonizome dataset Kinase Library Serine Threonine Kinome Atlas
Set type: kinase
Association: substrate-kinase associations from high-thorughput phosphoproteomics data
Measurement: protein phosphorylation by PSPA

v-akt murine thymoma viral oncogene homolog 1. The serine-threonine protein kinase encoded by the AKT1 gene is catalytically inactive in serum-starved primary and immortalized fibroblasts. AKT1 and the related AKT2 are activated by platelet-derived growth factor. The activation is rapid and specific, and it is abrogated by mutations in the pleckstrin homology domain of AKT1. It was shown that the activation occurs through phosphatidylinositol 3-kinase. In the developing nervous system AKT is a critical mediator of growth factor-induced neuronal survival. Survival factors can suppress apoptosis in a transcription-independent manner by activating the serine/threonine kinase AKT1, which then phosphorylates and inactivates components of the apoptotic machinery. Mutations in this gene have been associated with the Proteus syndrome. Multiple alternatively spliced transcript variants have been found for this gene. [provided by RefSeq, Jul 2011] (NCBI Entrez Gene Database, 207)

Genes (100):
- MYO1E (myosin IE)
- KMT2A (lysine methyltransferase 2A)
- HEXIM1 (HEXIM P-TEFb complex subunit 1)
- OSBPL5 (oxysterol binding protein like 5)
- RRAD (RRAD, Ras related glycolysis inhibitor and calcium channel regulator)
- IER2 (immediate early response 2)
- TP53RK (TP53 regulating kinase)
- TRIM17 (tripartite motif containing 17)
- BTK (Bruton tyrosine kinase)
- PRICKLE3 (prickle planar cell polarity protein 3)
- EMSY (EMSY transcriptional repressor, BRCA2 interacting)
- WNK1 (WNK lysine deficient protein kinase 1)
- PLXNB1 (plexin B1)
- SCAF1 (SR-related CTD associated factor 1)
- RASSF1 (Ras association domain family member 1)
- TBC1D4 (TBC1 domain family member 4)
- DDX20 (DEAD-box helicase 20)
- UBE2O (ubiquitin conjugating enzyme E2 O)
- LEMD2 (LEM domain nuclear envelope protein 2)
- KIF23 (kinesin family member 23)
- MKI67 (marker of proliferation Ki-67)
- TRA2A (transformer 2 alpha homolog)
- PDE3A (phosphodiesterase 3A)
- PDE3B (phosphodiesterase 3B)
- HEATR3 (HEAT repeat containing 3)
- TOR4A (torsin family 4 member A)
- CFTR (CF transmembrane conductance regulator)
- RASAL3 (RAS protein activator like 3)
- CCDC120 (coiled-coil domain containing 120)
- ALKBH5 (alkB homolog 5, RNA demethylase)
- THOC5 (THO complex subunit 5)
- CDC42BPA (CDC42 binding protein kinase alpha)
- CRYBG1 (crystallin beta-gamma domain containing 1)
- FRMD4B (FERM domain containing 4B)
- RPS6 (ribosomal protein S6)
- CTDSPL2 (CTD small phosphatase like 2)
- CREBZF (CREB/ATF bZIP transcription factor)
- OXR1 (oxidation resistance 1)
- S1PR1 (sphingosine-1-phosphate receptor 1)
- BAHD1 (bromo adjacent homology domain containing 1)
- TRPS1 (transcriptional repressor GATA binding 1)
- MVD (mevalonate diphosphate decarboxylase)
- P3H3 (prolyl 3-hydroxylase 3)
- SOX9 (SRY-box transcription factor 9)
- SRSF2 (serine and arginine rich splicing factor 2)
- NEO1 (neogenin 1)
- ATR (ATR checkpoint kinase)
- ARHGAP9 (Rho GTPase activating protein 9)
- DEPDC5 (DEP domain containing 5, GATOR1 subcomplex subunit)
- SLC8B1 (solute carrier family 8 member B1)
- PTPN12 (protein tyrosine phosphatase non-receptor type 12)
- ANKRD33B (ankyrin repeat domain 33B)
- PRKD1 (protein kinase D1)
- PRKD3 (protein kinase D3)
- RARA (retinoic acid receptor alpha)
- DUOX1 (dual oxidase 1)
- KNL1 (kinetochore scaffold 1)
- GRK7 (G protein-coupled receptor kinase 7)
- DAPK3 (death associated protein kinase 3)
- GPR15 (G protein-coupled receptor 15)
- MAP3K11 (mitogen-activated protein kinase kinase kinase 11)
- KCNN2 (potassium calcium-activated channel subfamily N member 2)
- AEBP2 (AE binding protein 2)
- CHERP (calcium homeostasis endoplasmic reticulum protein)
- KDM1A (lysine demethylase 1A)
- RAPGEF2 (Rap guanine nucleotide exchange factor 2)
- CEP128 (centrosomal protein 128)
- PYGO2 (pygopus family PHD finger 2)
- USP35 (ubiquitin specific peptidase 35)
- CDCA2 (cell division cycle associated 2)
- CDCA7 (cell division cycle associated 7)
- ZFP91 (ZFP91 zinc finger protein, atypical E3 ubiquitin ligase)
- CHKB (choline kinase beta)
- DSP (desmoplakin)
- RARG (retinoic acid receptor gamma)
- PREX1 (phosphatidylinositol-3,4,5-trisphosphate dependent Rac exchange factor 1)
- EI24 (EI24 autophagy associated transmembrane protein)
- SLX9 (SLX9 ribosome biogenesis factor)
- ZFC3H1 (zinc finger C3H1-type containing)
- FXYD1 (FXYD domain containing ion transport regulator 1)
- TWIST1 (twist family bHLH transcription factor 1)
- PFKFB2 (6-phosphofructo-2-kinase/fructose-2,6-biphosphatase 2)
- MAP3K2 (mitogen-activated protein kinase kinase kinase 2)
- SETD2 (SET domain containing 2, histone lysine methyltransferase)
- REM2 (RRAD and GEM like GTPase 2)
- LARP4B (La ribonucleoprotein 4B)
- SETD1A (SET domain containing 1A, histone lysine methyltransferase)
- PPP1R12A (protein phosphatase 1 regulatory subunit 12A)
- RALA (RAS like proto-oncogene A)
- CDR2L (cerebellar degeneration related protein 2 like)
- ATOSB (atos homolog B)
- SRRM2 (serine/arginine repetitive matrix 2)
- PKD2 (polycystin 2, transient receptor potential cation channel)
- KCNK9 (potassium two pore domain channel subfamily K member 9)
- LIMK2 (LIM domain kinase 2)
- DGAT1 (diacylglycerol O-acyltransferase 1)
- KCNH2 (potassium voltage-gated channel subfamily H member 2)
- CDC25B (cell division cycle 25B)
- CDC25A (cell division cycle 25A)
- MYO1F (myosin IF)
